Bendroflumethiazide Action Pathway
Homo sapiens, PathWhiz, Enrichment Map gene sets

Identifier: PW000329

Genes (31):
ATP1B4 FXYD2 SLC22A6 SLC3A2 ATP1A2 ATP1A3 SLC12A3 NR3C2 ATP1B2 CLCNKA SLC1A1 SLC7A8 SLC22A2 SLC38A4 SLC7A6 SLC12A6 SCNN1G ATP1A1 SCNN1B SCNN1D ATP1B1 ATP1B3 SCNN1A SLC14A2 SLC6A20
SLC3A1 SLC12A1 SLC7A5 ATP1A4 SLC7A9 SLC7A7
